Organism: Pseudomonas aeruginosa PAO1
Source: Gene Ontology annotations
Aspect: cellular component
Evidence codes: IBA biological aspect of ancestor

Genes annotated directly: part of, IBA (6):
- PA2605
- PA2606 (sulfur relay protein TusC)
- PA2607 (hypothetical protein)
- PA3668 (hypothetical protein)
- thiI (thiamine biosynthesis protein ThiI)
- trmU (tRNA-specific 2-thiouridylase MnmA)

Further genes annotated to more specific terms (1):
gidA

GO term: sulfurtransferase complex
A protein complex capable of catalyzing the transfer of sulfur atoms from one compound (donor) to another (acceptor).
Identifier: GO:1990228
Synonyms: sulfur transfer complex
Parent terms: is a transferase complex; part of cytosol
Child terms with annotated genes: cytosolic tRNA wobble base thiouridylase complex (1)
